Phenotype: inviable after spore germination, without cell division, septated cells with abnormal cell shape
Species: Schizosaccharomyces pombe
Database: PomBase single-locus phenotype annotations
Description: A phenotype in which a spore germinates to produce an inviable cell that forms a septum but does not divide, and that has an abnormal shape.
Identifier: FYPO:0002423
Synonyms: inviable after spore germination, septated undivided abnormally shaped cell; inviable after spore germination, undivided septated cells with abnormal cell shape; inviable following spore germination, without cell division, septated cells with abnormal cell shape; inviable germinated spore, without cell division, septated cells with abnormal cell shape; lethal after spore germination, without cell division, septated cells with abnormal cell shape
Parent terms: is a inviable after spore germination, without cell division; is a inviable septated vegetative cell with abnormal cell morphology

Genes whose perturbation gives this phenotype (6):
- cdt1 (DNA replication licensing factor Cdt1): cdt1delta (deletion, microscopy) PMID:8313888
- sbg1 (actinomyosin ring linker protein Sbg1): sbg1delta (deletion, microscopy) PMID:27898700
- saf3 (splicing-associated factor Saf3): saf3delta (deletion, microscopy) PMID:21386897
- saf2 (splicing-associated factor Saf2): saf2delta (deletion, microscopy) PMID:21386897
- enp2 (rRNA processing protein Enp2): enp2delta (deletion, microscopy) PMID:23697806
- brx1 (ribosome biogenesis protein brx1): brx1delta (deletion, microscopy) PMID:23697806
